Organism: Canis lupus familiaris
Source: Gene Ontology annotations
Aspect: biological process
Evidence codes: IEA electronic annotation

Genes annotated directly (3):
- MTRES1: involved in, IEA
- MRPL58 (mitochondrial ribosomal protein L58): involved in, IEA
- MTRFR: involved in, IEA

GO term: rescue of stalled mitochondrial ribosome
A process of mitochondrial translational elongation that takes place when a mitochondrial ribosome has stalled during translation, and results in freeing the ribosome from the stalled translation complex.
Identifier: GO:7770016
Parent terms: is a mitochondrial translational elongation; is a rescue of stalled cytosolic ribosome
